# YD10B UPPER AERODIGESTIVE TRACT

Organism: Homo sapiens
Source: Enrichr library Cancer Cell Line Encyclopedia
Set type: genes highly expressed in a cancer cell line relative to other lines
Resource: https://portals.broadinstitute.org/ccle/home

Genes (88):
- ALOXE3 (arachidonate epidermal lipoxygenase 3)
- ARHGEF4 (Rho guanine nucleotide exchange factor 4)
- ARSI (arylsulfatase family member I)
- ARTN (artemin)
- BDKRB2 (bradykinin receptor B2)
- BICD2 (BICD cargo adaptor 2)
- BNC1 (basonuclin zinc finger protein 1)
- C10orf55 (chromosome 10 putative open reading frame 55)
- C1RL-AS1 (C1RL antisense RNA 1)
- CERS3 (ceramide synthase 3)
- CFAP251 (cilia and flagella associated protein 251)
- CFAP57 (cilia and flagella associated protein 57)
- CIMAP1C (ciliary microtubule associated protein 1C)
- CLCA2 (chloride channel accessory 2)
- COL17A1 (collagen type XVII alpha 1 chain)
- COL4A6 (collagen type IV alpha 6 chain)
- COL7A1 (collagen type VII alpha 1 chain)
- CROCC (ciliary rootlet coiled-coil, rootletin)
- CXCL14 (C-X-C motif chemokine ligand 14)
- CYP26B1 (cytochrome P450 family 26 subfamily B member 1)
- CYP27C1 (cytochrome P450 family 27 subfamily C member 1)
- DLL1 (delta like canonical Notch ligand 1)
- DLX3 (distal-less homeobox 3)
- DNAH17 (dynein axonemal heavy chain 17)
- DQX1 (DEAQ-box RNA dependent ATPase 1)
- DSC3 (desmocollin 3)
- DSG3 (desmoglein 3)
- DUOX1 (dual oxidase 1)
- DUOXA1 (dual oxidase maturation factor 1)
- ECM2 (extracellular matrix protein 2)
- FABP4 (fatty acid binding protein 4)
- FAT2 (FAT atypical cadherin 2)
- FZD10 (frizzled class receptor 10)
- GAST (gastrin)
- GJB6 (gap junction protein beta 6)
- HSPB3 (heat shock protein family B (small) member 3)
- IFNE (interferon epsilon)
- IL1A (interleukin 1 alpha)
- IL20RB (interleukin 20 receptor subunit beta)
- IL40 (interleukin 40)
- IPPK (inositol-pentakisphosphate 2-kinase)
- KATNBL1 (katanin regulatory subunit B1 like 1)
- KCNJ15 (potassium inwardly rectifying channel subfamily J member 15)
- KCNJ5-AS1 (KCNJ5 antisense RNA 1)
- KCTD11 (potassium channel tetramerization domain containing 11)
- KRT1 (keratin 1)
- KRT14 (keratin 14)
- KRT16 (keratin 16)
- KRT17 (keratin 17)
- KRT5 (keratin 5)
- KRT6A (keratin 6A)
- LOC100133190
- LOC100270804
- LOC100506718
- LOC100506731
- LOC100506813
- LOC100507033
- LOC100507332
- LOC100507575
- LOC730091
- LPAR5 (lysophosphatidic acid receptor 5)
- LTB4R (leukotriene B4 receptor)
- MIR205 (microRNA 205)
- MIR210HG (MIR210 host gene)
- MMP10 (matrix metallopeptidase 10)
- MMP13 (matrix metallopeptidase 13)
- MMP3 (matrix metallopeptidase 3)
- NIPAL4 (NIPA like domain containing 4)
- PDPN (podoplanin)
- PKP1 (plakophilin 1)
- PLCH2 (phospholipase C eta 2)
- PRKY (protein kinase Y-linked (pseudogene))
- PTGS1 (prostaglandin-endoperoxide synthase 1)
- PTHLH (parathyroid hormone like hormone)
- RDH16 (retinol dehydrogenase 16)
- RYR3 (ryanodine receptor 3)
- S1PR5 (sphingosine-1-phosphate receptor 5)
- SLC47A2 (solute carrier family 47 member 2)
- SLC7A8 (solute carrier family 7 member 8)
- SOX15 (SRY-box transcription factor 15)
- SPATA1 (spermatogenesis associated 1)
- STARD5 (StAR related lipid transfer domain containing 5)
- STON2 (stonin 2)
- TP53AIP1 (tumor protein p53 regulated apoptosis inducing protein 1)
- TP63 (tumor protein p63)
- TRIM78P
- TSBP1 (testis expressed basic protein 1)
- WFDC5 (WAP four-disulfide core domain 5)
